Organism: Homo sapiens
Source: miEAA, NPInter mature

microRNAs (74):
- hsa-miR-548u
- hsa-miR-337-3p
- hsa-miR-4299
- hsa-miR-1323
- hsa-miR-509-3-5p
- hsa-miR-374a-3p
- hsa-miR-203a-3p
- hsa-miR-101-3p
- hsa-miR-370-3p
- hsa-miR-1297
- hsa-miR-375-3p
- hsa-miR-599
- hsa-miR-888-3p
- hsa-miR-369-3p
- hsa-miR-30e-3p
- hsa-miR-943
- hsa-miR-17-3p
- hsa-miR-374b-3p
- hsa-miR-4289
- hsa-miR-30a-3p
- hsa-miR-30d-3p
- hsa-miR-3065-3p
- hsa-miR-3136-5p
- hsa-miR-592
- hsa-miR-495-3p
- hsa-miR-493-3p
- hsa-miR-18a-3p
- hsa-miR-4465
- hsa-miR-187-3p
- hsa-miR-2054
- hsa-miR-1245a
- hsa-miR-511-5p
- hsa-miR-2052
- hsa-miR-615-3p
- hsa-miR-19a-3p
- hsa-miR-550a-3p
- hsa-miR-300
- hsa-miR-7-2-3p
- hsa-miR-26a-2-3p
- hsa-miR-16-1-3p
- hsa-miR-1205
- hsa-miR-154-3p
- hsa-miR-5195-3p
- hsa-miR-590-3p
- hsa-miR-2113
- hsa-miR-892a
- hsa-miR-3174
- hsa-miR-26b-3p
- hsa-miR-3164
- hsa-miR-183-3p
- hsa-miR-19b-2-5p
- hsa-miR-3140-3p
- hsa-miR-138-2-3p
- hsa-miR-4735-5p
- hsa-miR-145-3p
- hsa-miR-302d-3p
- hsa-miR-493-5p
- hsa-miR-218-1-3p
- hsa-miR-412-3p
- hsa-miR-570-3p
- hsa-miR-19b-1-5p
- hsa-miR-3129-5p
- hsa-miR-581
- hsa-miR-494-3p
- hsa-miR-219a-5p
- hsa-miR-302b-3p
- hsa-miR-509-3p
- hsa-miR-548o-3p
- hsa-miR-22-3p
- hsa-miR-200c-3p
- hsa-miR-381-3p
- hsa-miR-129-2-3p
- hsa-miR-877-3p
- hsa-miR-18b-5p

microRNA set: PAPD4
